Organism: Caenorhabditis elegans
Source: WormBase anatomy annotations

Genes expressed here (6):
- egl-18 (Putative transcription factor egl-18): WBPaper00004833 | enriched, WBPaper00061340
- elt-6 (Transcription factor elt-6): WBPaper00004833
- hcp-3 (Histone H3-like centromeric protein hcp-3): uncertain, WBPaper00005281
- nhr-2 (Nuclear hormone receptor family member nhr-2): uncertain, WBPaper00002779
- pbrm-1 (Bromo domain-containing protein;HMG box domain-containing protein): WBPaper00040986 | enriched, WBPaper00061340
- ten-1 (EGF-like domain-containing protein;Teneurin-1;Tox-GHH domain-containing protein): WBPaper00025239

Genes expressed here: WBPaper00040986 (4):
- dsl-1 (Delta-like protein dsl-1)
- F21D5.9 (C2H2-type domain-containing protein)
- C25D7.10 (TPT domain-containing protein)
- zip-8 (bZIP transcription factor 8)

Genes expressed here: enriched, WBPaper00061340 (296):
acs-4, adah-1, AH9.3, air-2, arp-6, arrd-1, asp-4, atz-1, B0041.8, bath-38, bed-2, bmk-1, bra-1, brd-1, bub-3, C01A2.1, C02B10.3, C02F5.13, C03C10.5, C03D6.9, C04A11.2, C06E1.1, C06E7.4, C07D10.5, C08F1.10,
C08F1.11, C08F1.6, C24H12.1, C24H12.2, C28G1.2, C34C12.2, C36B1.14, C40A11.2, C40A11.3, C40A11.4, C40A11.6, C43D7.8, C46C11.4, C50F4.6, C54F6.3, cav-1, ccb-2, ccep-135, cdk-1, cdt-1, cec-5, ced-3, ces-1, cest-34, chaf-1,
che-10, citk-1, cog-1, cpf-1, crb-1, csc-1, ctf-18, ctf-8, cutl-20, cutl-29, cya-1, cyb-1, cyh-1, del-4, dgn-1, dhhc-6, div-1, dnc-5, dph-1, duxl-1, dyla-1, EEED8.15, efhd-1, egl-46, enee-1,
eor-1, erg-28, eva-1, exc-4, F01F1.11, F15A4.2, F18G5.6, F21D9.11, F22E5.20, F22G12.3, F23F1.10, F26F4.8, F28H1.1, F31E3.6, F34D6.1, F36H5.13, F36H5.8, F39F10.4, F40G9.15, F40G9.6, F41G4.7, F45E4.6, F48E3.6, F52E10.4, F54B11.5,
F54E7.9, F55C9.15, F56A8.4, F57A8.1, fbxb-10, fbxb-100, fbxb-115, fbxb-15, fbxb-35, fbxb-37, fbxb-44, fbxb-45, fbxb-60, fbxb-65, fbxb-66, fbxb-77, fbxb-8, fbxb-85, fbxb-88, fbxc-19, fbxc-20, fbxc-25, fbxc-39, fbxc-40, fbxc-51,
fbxl-2, flh-3, gcna-1, gem-4, gex-2, H06I04.5, H14E04.2, H20J04.6, hcp-4, hil-2, hil-3, his-24, his-72, hlh-14, hlh-3, hmg-1.1, hmg-1.2, hrpa-1, hsr-9, htz-1, icpp-55, ins-2, ins-3, inx-2, jmjd-3.2,
K01A6.5, K02B12.2, K11G9.5, kbp-2, kin-10, kle-2, knl-2, let-418, let-504, lgl-1, lido-7, lin-53, lron-11, ltd-1, M01D1.12, M01E11.1, M03C11.3, magi-1, math-34, mcm-7, memi-2, met-1, mfap-1, mig-10, mix-1,
mog-4, mom-4, mrp-8, mzt-1, ncam-1, ncbp-2, nop-1, npp-16, npp-2, npp-26, npp-4, ntl-9, parp-2, pcaf-1, pgp-1, phf-10, pif-1, pnk-4, polk-1, pqn-65, pri-2, psf-2, R04A9.9, R04E5.9, R11G1.2,
R166.3, rad-50, rba-1, rep-1, rga-4, rmh-2, rnr-2, rsa-2, sap-49, sas-1, sas-5, sas-6, sax-7, sdz-14, sdz-26, set-2, sft-1, sfxn-1.5, sgo-1, ska-3, skr-21, sld-5, smc-4, smrc-1, smrn-1,
smu-1, smu-2, snrp-40.1, snu-66, spdl-1, spe-29, spe-9, srt-63, sto-1, str-81, suf-1, sulp-2, swsn-4, swsn-9, syx-17, T01B10.5, T02E9.5, T04D1.2, T04H1.5, T05H4.11, T16A1.10, T22B7.4, T22C8.3, T23H2.3, T24C4.2,
T25D10.4, T27A1.2, T28A11.22, T28B8.1, tcl-2, trx-1, ttc-5, ttx-1, ugt-50, unc-75, vab-2, ver-3, W04A8.1, W10D9.1, wdr-37, wrm-1, Y17G9B.11, Y17G9B.2, Y27F2A.8, Y37E3.30, Y39G8B.2, Y41D4A.3, Y44E3A.1, Y45G5AM.5, Y45G5AM.7,
Y46G5A.7, Y46G5A.8, Y46H3C.5, Y47D3A.1, Y47G6A.31, Y47H9C.8, Y51H4A.1, Y51H7C.15, Y53G8AR.6, Y58A7A.5, Y71F9AL.6, Y71F9AL.7, Y75B8A.18, Y76B12C.4, Y94H6A.3, ZC21.10, zig-4, ZK930.6, ZK973.11, ztf-11, ztf-18

Structure: ABplpaappa
embryonic cell
Identifier: WBbt:0006670
Parent terms: is a embryonic cell
